Relations of Homo sapiens PPARG in curated interaction databases, through Pathway Commons

PPARG interacts with ACTN4 (IntAct/DIP) [PMID 22351778]; ADCY4 (IntAct/BioGRID) [PMID 32296183]; AGO2 (BioGRID) [PMID 35803934]; ALOX15B (BioGRID) [PMID 15698583]; ANP32A (BioGRID) [PMID 15308690]; APP (BioGRID) [PMID 21832049]; ARID1B (IntAct/BioGRID) [PMID 35140242]; ARID2 (IntAct/BioGRID) [PMID 35140242]; ARPC2 (BioGRID) [PMID 30699358]; ARPC5 (BioGRID) [PMID 30699358]; ASH2L (IntAct/DIP/BioGRID) [PMID 19047629, 24368734]; ATMIN (BioGRID) [PMID 30699358]; ATP5PO (BioGRID) [PMID 30699358]; ATP6V1C1 (IntAct) [PMID 20195357]; BAG2 (BioGRID) [PMID 30699358]; BAG5 (BioGRID) [PMID 30699358]; BCAS2 (BIND/BioGRID) [PMID 15694360]; BCL7A (IntAct/BioGRID) [PMID 35140242]; BICRA (IntAct/BioGRID) [PMID 35140242]; BRD7 (IntAct/BioGRID) [PMID 35140242]; BRD8 (HPRD) [PMID 10517671]; BRD9 (IntAct/BioGRID) [PMID 35140242]; CAV1 (BioGRID) [PMID 12813462, 21690289]; CCDC88A (IntAct) [PMID 20195357]; CCL27 (IntAct) [PMID 33179750].
PPARG interacts with CCT3 (BioGRID) [PMID 30699358]; CCT8 (BioGRID) [PMID 30699358]; CDC34 (BioGRID) [PMID 23250430, 24292674]; CDK5 (IntAct/BioGRID) [PMID 22078880, 22584573, 23178929, 31319193]; CEBPB (BioGRID) [PMID 17785586, 18310298]; CEP350 (BIND/BioGRID) [PMID 15615782]; CHD8 (IntAct) [PMID 20195357]; CIITA (BioGRID) [PMID 17611194]; CLU (IntAct) [PMID 20195357]; CNOT1 (HPRD) [PMID 16778766]; COPS5 (BIND/BioGRID/HPRD) [PMID 15604093]; CREBBP (BIND/IntAct/BioGRID/HPRD) [PMID 10075656, 10339548, 10622252, 10848596, 11877444, 15056000 and 7 more]; CTNNB1 (BioGRID) [PMID 15665104, 19495794, 24735796, 25168821]; DDX17 (BioGRID) [PMID 30699358]; DDX18 (BioGRID) [PMID 30699358]; DDX52 (BioGRID) [PMID 30699358]; DHX9 (BioGRID) [PMID 30699358]; DNAJA1 (BioGRID) [PMID 30699358]; DNAJA3 (BioGRID) [PMID 30699358]; DNAJC7 (BioGRID) [PMID 30699358]; DNTTIP2 (BioGRID/HPRD) [PMID 1504714, 15047147]; DPF1 (IntAct/BioGRID) [PMID 35140242]; DPF2 (IntAct/BioGRID) [PMID 35140242]; DSP (BioGRID) [PMID 30699358]; EDC4 (BioGRID) [PMID 35803934].
PPARG interacts with EDF1 (IntAct/BioGRID/HPRD) [PMID 12040021]; EFTUD2 (BioGRID) [PMID 30699358]; EGFR (BioGRID) [PMID 26718225]; EP300 (IntAct/BioGRID/HPRD) [PMID 10075656, 11287611, 11500849, 11877444, 12040021, 12479814 and 6 more]; ESRRA (BioGRID) [PMID 12522104]; EZH2 (BioGRID) [PMID 21151932]; FABP1 (BioGRID/HPRD) [PMID 11226238]; FABP5 (BioGRID) [PMID 35436029]; FHOD1 (BIND/BioGRID) [PMID 15604093]; FLYWCH2 (IntAct/BioGRID) [PMID 28514442, 33961781]; FOXO1 (HPRD) [PMID 12966085]; GADD45B (HPRD) [PMID 10872826]; GADD45G (BioGRID/HPRD) [PMID 10872826]; GATA5 (IntAct/BioGRID) [PMID 32296183]; GIGYF2 (BioGRID) [PMID 30699358]; GNL3 (BioGRID) [PMID 30699358]; GPS2 (IntAct/BioGRID) [PMID 17895379, 35140242]; GRIP1 (BioGRID) [PMID 11027271, 17704298]; GTF2I (BioGRID) [PMID 30699358]; GTPBP4 (BioGRID) [PMID 30699358]; HDAC1 (BioGRID) [PMID 16407282, 21151932]; HDAC3 (IntAct/BioGRID/HPRD) [PMID 12479814, 12943985, 17015477, 24982244, 35140242]; HDAC4 (BioGRID) [PMID 12943985, 21605119]; HDAC9 (BioGRID) [PMID 21247904]; HEATR1 (BioGRID) [PMID 30699358].
PPARG interacts with HELZ2 (HPRD) [PMID 16239304]; HIVEP1 (IntAct/BioGRID) [PMID 35140242]; HMGA1 (BioGRID/HPRD) [PMID 10428834, 10428835, 18310298, 22207709]; HNRNPH1 (BioGRID) [PMID 30699358]; HNRNPK (BioGRID) [PMID 30699358]; HNRNPM (BioGRID) [PMID 30699358]; HNRNPUL1 (IntAct) [PMID 20195357]; HSP90AA1 (BioGRID) [PMID 30699358]; HSP90AB1 (IntAct) [PMID 20195357]; HSPA1A (BioGRID) [PMID 30699358]; HSPA1B (BioGRID) [PMID 30699358]; HSPA5 (BioGRID) [PMID 30699358]; HSPA6 (BioGRID) [PMID 30699358]; HSPA7 (BioGRID) [PMID 30699358]; HSPA8 (BioGRID) [PMID 30699358]; HSPA9 (BioGRID) [PMID 30699358]; HTT (IntAct) [PMID 17500595, 32814053]; IGFBP3 (BioGRID) [PMID 25449421]; IKBKB (BioGRID) [PMID 19596656]; IL17F (IntAct) [PMID 33179750]; IL25 (IntAct) [PMID 33179750]; ILF2 (BioGRID) [PMID 30699358]; ILF3 (BioGRID) [PMID 30699358]; ILRUN (BioGRID) [PMID 32912065]; JAZF1 (BioGRID) [PMID 15302918].
PPARG interacts with JMJD1C (BioGRID) [PMID 11500849, 19596656]; JUN (BioGRID) [PMID 11877444]; JUND (BioGRID) [PMID 14702344]; KAT14 (IntAct/BioGRID) [PMID 35140242]; KAT2A (IntAct/BioGRID) [PMID 19596656, 35140242]; KAT2B (IntAct/BioGRID) [PMID 35140242]; KAT5 (BioGRID) [PMID 11877444, 18096664]; KCTD13 (BioGRID) [PMID 16239304]; KDM2B (IntAct/BioGRID) [PMID 35140242]; KDM4C (BioGRID) [PMID 21637537]; KDM6A (IntAct/BioGRID) [PMID 35140242]; KHSRP (BioGRID) [PMID 30699358]; KIF11 (BioGRID) [PMID 19596656]; KIF1A (BioGRID/HPRD) [PMID 15604093]; KLF4 (BioGRID) [PMID 22282354]; KLF5 (BioGRID) [PMID 18500350]; KMT2C (IntAct/BioGRID) [PMID 35140242]; KMT2D (IntAct/BioGRID) [PMID 35140242]; LCP1 (BioGRID) [PMID 30699358]; LGALS3 (BioGRID) [PMID 30699358]; LGALS7 (BioGRID) [PMID 30699358]; LGALS7B (BioGRID) [PMID 30699358]; LIG3 (BioGRID) [PMID 30699358]; LMO4 (BioGRID) [PMID 19020036]; LRIF1 (BioGRID) [PMID 17455211].
PPARG interacts with LRPPRC (BioGRID) [PMID 30699358]; MACROH2A1 (BioGRID) [PMID 30699358]; MAFF (IntAct/BioGRID) [PMID 20211142]; MAP2K1 (BioGRID) [PMID 17101779, 21690289]; MAP4K4 (IntAct) [PMID 20195357]; MAPK1 (BioGRID/HPRD) [PMID 9030579, 14587029, 24623782]; MAPK8 (HPRD) [PMID 9030579]; MAPK9 (IntAct/BioGRID) [PMID 32296183]; MARCHF6 (IntAct) [PMID 20195357]; MBIP (IntAct/BioGRID) [PMID 35140242]; MCM7 (BioGRID) [PMID 30699358]; MDM2 (BioGRID) [PMID 26718225, 33617858]; MECP2 (BioGRID) [PMID 21151932]; MED1 (BIND/IntAct/BioGRID/HPRD) [PMID 9325263, 10037764, 10935544, 11027271, 11500849, 11877444 and 13 more]; MED14 (BioGRID) [PMID 20194623]; MED24 (BioGRID/HPRD) [PMID 9653119]; MFHAS1 (IntAct/BioGRID) [PMID 29513927]; MIF4GD (BioGRID) [PMID 21988832]; MLLT6 (IntAct/BioGRID) [PMID 35140242]; MPG (BIND) [PMID 14761960]; MRE11 (BioGRID) [PMID 30699358]; MSN (BioGRID) [PMID 30699358]; MSX2 (IntAct/BioGRID) [PMID 20211142]; MUC1 (BioGRID) [PMID 24292674]; NAT10 (BioGRID) [PMID 30699358].
PPARG interacts with NBN (BioGRID) [PMID 30699358]; NCOA1 (BIND/BioGRID/HPRD) [PMID 9041124, 9121466, 9744270, 10339548, 10347167, 10731636 and 22 more]; NCOA2 (BioGRID/HPRD) [PMID 10944516, 11500849, 11877444, 15026545, 17513608, 19596656 and 1 more]; NCOA3 (BIND/IntAct/BioGRID/HPRD) [PMID 11027271, 11500849, 11877444, 15604093, 15888456, 19596656 and 2 more]; NCOA4 (BioGRID/HPRD) [PMID 10347167, 11877444]; NCOA6 (BIND/IntAct/DIP/BioGRID/HPRD) [PMID 10788465, 11877444, 15604093, 19047629, 19596656, 24368734]; NCOR1 (BIND/IntAct/BioGRID/HPRD) [PMID 10339548, 11877444, 11903058, 15604093, 15681609, 16127449 and 8 more]; NCOR2 (BIND/IntAct/BioGRID/HPRD) [PMID 11877444, 15604093, 15681609, 16219912, 17312272, 17704298 and 7 more]; NDUFA8 (IntAct/BioGRID) [PMID 35140242]; NEDD4 (BioGRID) [PMID 23549616, 27917940, 30573683]; NFE2L2 (HPRD) [PMID 10930400]; NFE2L3 (BioGRID) [PMID 11877444]; NFKB1 (BioGRID) [PMID 18556801]; NFKBIB (BioGRID) [PMID 11500849]; NOP14 (BioGRID) [PMID 30699358]; NOP2 (BioGRID) [PMID 30699358]; NOP58 (BioGRID) [PMID 30699358]; NPM1 (BioGRID) [PMID 32296183, 32929351]; NR0B1 (BIND/BioGRID/HPRD) [PMID 15604093, 18381063, 19596656, 22843091]; NR0B2 (BioGRID/HPRD) [PMID 11696534, 19596656]; NR1H2 (IntAct/BioGRID) [PMID 15722453]; NR1H3 (IntAct/BioGRID) [PMID 15722453]; NR2E3 (IntAct/BioGRID) [PMID 20211142]; NR3C1 (BioGRID) [PMID 15531761]; NR4A1 (BioGRID) [PMID 11877444, 33087562].
PPARG interacts with NR4A2 (BioGRID) [PMID 11877444]; NRIP1 (BioGRID/HPRD) [PMID 9626662, 11500849, 11877444, 19596656]; NSD1 (BioGRID) [PMID 23975195]; NUP93 (BioGRID) [PMID 30699358]; OPTN (IntAct) [PMID 20195357]; PAK4 (BioGRID) [PMID 28534509]; PAQR3 (BioGRID) [PMID 35710596]; PAXIP1 (IntAct/BioGRID) [PMID 24368734, 35140242]; PBRM1 (IntAct/BioGRID) [PMID 30699358, 35140242]; PDIA2 (BioGRID) [PMID 17011503]; PGAM1 (BioGRID) [PMID 30699358]; PGD (BioGRID) [PMID 30699358]; PHB2 (BioGRID) [PMID 11877444]; PIAS1 (BioGRID) [PMID 16127449]; PIN1 (BioGRID) [PMID 19996102]; PML (IntAct/BioGRID) [PMID 20211142, 32296183, 32929351]; POF1B (BioGRID) [PMID 30699358]; POLR1C (BioGRID) [PMID 30699358]; POU1F1 (BioGRID) [PMID 11891224]; PPARGC1A (IntAct/BioGRID/HPRD) [PMID 10558993, 12502716, 12522104, 14636573, 15026545, 16373399 and 14 more]; PPARGC1B (BioGRID) [PMID 25985799]; PPEF2 (BioGRID) [PMID 30699358]; PPM1B (BioGRID) [PMID 23320500]; PRKAA1 (BioGRID) [PMID 18674809]; PRKAA2 (BioGRID) [PMID 18674809].
PPARG interacts with PRKCA (BioGRID) [PMID 17325208]; PRMT2 (BIND) [PMID 12039952]; PRNP (IntAct) [PMID 20195357]; PROX1 (BioGRID) [PMID 30318784]; PSMC1 (BioGRID) [PMID 30699358]; PSMD1 (IntAct) [PMID 20195357]; PSMD11 (BioGRID) [PMID 30699358]; RAD50 (BioGRID) [PMID 30699358]; RAD54L2 (BioGRID) [PMID 19692572]; RANBP3 (BioGRID) [PMID 20026644]; RANBP9 (BIND/HPRD) [PMID 15604093]; RARA (IntAct/BioGRID) [PMID 32296183, 32929351]; RB1 (BioGRID) [PMID 12479814]; RBBP5 (IntAct/DIP/BioGRID) [PMID 19047629, 24368734]; RELA (BioGRID) [PMID 14587029, 17312272, 18556801, 23250430, 23684777, 30398029 and 1 more]; RFX5 (BioGRID) [PMID 17611194]; RIGI (BioGRID) [PMID 30699358]; ROBO4 (BioGRID) [PMID 14761960]; RPA2 (BioGRID) [PMID 30699358]; RPL10A (BioGRID) [PMID 30699358]; RPL7A (BioGRID) [PMID 30699358]; RPL9 (BioGRID) [PMID 30699358]; RPL9P7 (BioGRID) [PMID 30699358]; RPL9P8 (BioGRID) [PMID 30699358]; RPS3 (BioGRID) [PMID 30699358].
PPARG interacts with RPS4X (BioGRID) [PMID 30699358]; RPS8 (BioGRID) [PMID 30699358]; RRP9 (BioGRID) [PMID 30699358]; RSL1D1 (BioGRID) [PMID 30699358]; RUVBL1 (BioGRID) [PMID 30699358]; RUVBL2 (BioGRID) [PMID 30699358]; RXRA (BIND/IntAct/DIP/BioGRID/HPRD) [PMID 7838715, 9065481, 9121466, 9568716, 10854698, 10882139 and 32 more]; RXRB (BIND/IntAct/BioGRID/HPRD) [PMID 15604093, 20211142, 22205725, 25609649, 30699358]; RXRG (IntAct/BioGRID/HPRD) [PMID 12615696, 20211142, 22205725]; S100A9 (BioGRID) [PMID 30699358]; SAFB2 (BioGRID) [PMID 30699358]; SELENOK (BioGRID) [PMID 30082770]; SELENOS (BioGRID) [PMID 30082770]; SERPINH1 (BioGRID) [PMID 11500849]; SF3B3 (BioGRID) [PMID 30699358]; SFPQ (BioGRID) [PMID 23516550]; SH3BGRL (BioGRID) [PMID 30699358]; SIRT1 (IntAct/BioGRID) [PMID 20660480]; SIRT6 (BioGRID) [PMID 34077730]; SIRT7 (BioGRID) [PMID 33955199]; SMAD3 (BioGRID) [PMID 21664967, 31023188]; SMARCA2 (IntAct/BioGRID) [PMID 35140242]; SMARCA4 (IntAct/BioGRID/HPRD) [PMID 14701856]; SMARCA5 (BioGRID) [PMID 30699358]; SMARCC1 (IntAct/BioGRID) [PMID 35140242].
PPARG interacts with SMARCD1 (IntAct/BioGRID) [PMID 35140242]; SMARCD3 (IntAct/BioGRID/HPRD) [PMID 14701856]; SP1 (BioGRID) [PMID 18310298, 18509005, 20360975, 22282354, 24735796]; SRSF1 (BioGRID) [PMID 30404011]; STAT1 (BioGRID) [PMID 26504087]; STAT5A (BioGRID) [PMID 18927468, 23223023]; STAT6 (BioGRID) [PMID 21093321]; STMN1 (IntAct) [PMID 20195357]; STUB1 (BioGRID) [PMID 28059128, 35710596]; SVIL (BioGRID) [PMID 11792840]; SYT1 (HPRD) [PMID 16143103]; TADA2A (IntAct/BioGRID) [PMID 35140242]; TADA3 (IntAct/BioGRID) [PMID 35140242]; TBL1X (IntAct/BioGRID) [PMID 35140242]; TBL1XR1 (IntAct/BioGRID) [PMID 35140242]; TCF4 (BioGRID) [PMID 15665104]; TCP1 (BioGRID) [PMID 30699358]; TFAP2A (BioGRID) [PMID 18310298]; TLN1 (BioGRID) [PMID 30699358]; TNIP2 (BioGRID) [PMID 27609421]; TNP1 (BioGRID) [PMID 21967852]; TOP2B (BioGRID) [PMID 30699358]; TP53 (BioGRID) [PMID 29295932, 30699358]; TRIB3 (BioGRID) [PMID 32929351]; TRIM13 (BioGRID) [PMID 33087562].
PPARG interacts with TRIM24 (IntAct/BioGRID) [PMID 11500849, 11877444, 30595551, 35140242, 35803934]; TRIM27 (BioGRID) [PMID 33385414]; TRIM28 (BioGRID) [PMID 30699358]; TRIM37 (BioGRID) [PMID 31301768]; TRIM63 (BioGRID) [PMID 32457115]; TRIP4 (BioGRID) [PMID 11500849, 19596656]; TRPS1 (IntAct/BioGRID) [PMID 35140242]; TUBB (IntAct) [PMID 20195357]; TUFM (BioGRID) [PMID 30699358]; U2SURP (BioGRID) [PMID 30699358]; UBC (BioGRID) [PMID 23250430]; UBE2I (BioGRID) [PMID 15229330, 19692572, 26192107]; UBR5 (BioGRID) [PMID 30699358]; USP11 (IntAct) [PMID 20195357]; USP22 (BioGRID) [PMID 35449157]; USP7 (BioGRID) [PMID 24072712]; UTP14A (BioGRID) [PMID 30699358]; VCP (BioGRID) [PMID 30699358]; VDR (BioGRID) [PMID 22884583]; VHL (BioGRID) [PMID 32589900]; VPS29 (BioGRID) [PMID 30699358]; WDR5 (IntAct/DIP) [PMID 19047629]; XPO1 (BioGRID) [PMID 20026644]; XRCC5 (BioGRID) [PMID 18809223]; XRCC6 (BioGRID) [PMID 18809223].
PPARG interacts with YWHAB (BioGRID) [PMID 26260846]; YWHAG (BioGRID) [PMID 26260846]; ZBTB20 (IntAct/BioGRID) [PMID 20211142]; ZBTB3 (IntAct/BioGRID) [PMID 20211142]; ZBTB5 (IntAct/BioGRID) [PMID 20211142]; ZBTB9 (IntAct/BioGRID) [PMID 20211142]; ZC3HAV1 (BioGRID) [PMID 30699358]; ZNF496 (IntAct/BioGRID) [PMID 20211142]; ZNF536 (IntAct/BioGRID) [PMID 35140242]; ZNHIT3 (BioGRID) [PMID 11500849, 19596656]; ZSCAN1 (IntAct/BioGRID) [PMID 20211142]; ZYX (IntAct) [PMID 11423549]; ZZZ3 (IntAct/BioGRID) [PMID 35140242].
PPARG is in a complex with NCOA1 (IntAct) [PMID 9744270, 14681455, 16373399]; NCOA2 (IntAct) [PMID 14681455, 15258145].